Organism: Mus musculus
Source: Rat Genome Database disease ontology annotations
Evidence codes: IAGP association of genotype and phenotype; ISO sequence orthology

Genes annotated directly (2):
- Serpina12 (serine (or cysteine) peptidase inhibitor, clade A (alpha-1 antiproteinase, antitrypsin), member 12): ISO from ClinVar PMID:32247861
- Slurp1 (secreted Ly6/Plaur domain containing 1): IAGP from MouseDO; ISO from OMIM; ISO from ClinVar PMID:11285253

Disease: mal de Meleda
A palmoplantar keratosis characterized by autosomal recessive inheritance of symmetric palmoplantar hyperkeratosis that progressively extends to the dorsal surfaces of hands and feet and ichthyotic changes elsewhere that has material basis in homozygous mutation in the SLURP1 gene on chromosome 8q24.
Identifier: DOID:0060862
Synonyms: ACROERYTHROKERATODERMA; hereditary palmoplantar keratoderma, Gamborg-Nielsen type; keratosis palmoplantaris transgrediens of Siemens; MDM; Meleda disease; palmoplantar keratoderma, Gamborg-Nielsen type
Parent terms: is a autosomal recessive disease; is a palmoplantar keratosis
